Organism: Xenopus tropicalis
Source: Gene Ontology annotations
Aspect: molecular function
Evidence codes: IEA electronic annotation

Genes annotated directly (1):
- ca1 (carbonic anhydrase I): enables, IEA

GO term: cyanamide hydratase activity
Catalysis of the reaction: urea = cyanamide + H2O.
Identifier: GO:0018820
Parent terms: is a hydro-lyase activity
